Phenotype: delayed onset of stress granule assembly during vegetative growth
Species: Schizosaccharomyces pombe
Database: PomBase single-locus phenotype annotations
Description: A cellular process phenotype observed in the vegetative growth phase of the life cycle in which stress granule assembly begins later than normal.
Identifier: FYPO:0002349
Synonyms: delayed onset of cytoplasmic stress granule assembly during vegetative growth; delayed onset of stress granule formation during vegetative growth; delayed stress granule assembly during vegetative growth
Parent terms: is a abnormal stress granule assembly during vegetative growth

Genes whose perturbation gives this phenotype (1):
- sty1 (mitogen-activated protein kinase Sty1): sty1delta (deletion, microscopy) PMID:21098141
